Oreotragus oreotragus: curated Gene Ontology annotations
Source: UniProt-GOA
Evidence codes: ISS sequence or structural similarity

mitochondrial inner membrane (cellular component, GO:0005743)
- MT-CYB (Cytochrome b): located in, ISS
